Cell type: Cancer stem cell, Undefined, Non-Small Cell Lung Cancer
Species: Homo sapiens
Database: CellMarker 2.0
Papers: Suppression of cancer stem-like phenotypes in NCI-H460 lung cancer cells by vanillin through an Akt-dependent pathway. International journal of oncology 2017 (PMID 28259926) | SPC25 upregulation increases cancer stem cell properties in non-small cell lung adenocarcinoma cells and independently predicts poor survival. Biomedicine & pharmacotherapy = Biomedecine & pharmacotherapie 2018 (PMID 29432994)
Tissue: Undefined
Condition: Non-Small Cell Lung Cancer

Marker genes (3):
- ALDH1A1 (aldehyde dehydrogenase 1 family member A1): reported as ALDH1; experiment (PMID 28259926, 29432994)
- PROM1 (prominin 1): reported as CD133; experiment (PMID 28259926, 29432994)
- SOX2 (SRY-box transcription factor 2): experiment (PMID 29432994)
